# Intermediate B Cell, Kappa Light Chain CL0000785

Organism: Homo sapiens
Source: Enrichr library Azimuth Cell Types 2021
Set type: marker genes of a cell type
Resource: https://azimuth.hubmapconsortium.org/

Genes (10):
BANK1 CD24 FCRL2 IGHD IGHM IGKC MARCKS MS4A1 SAILR TNFRSF13B
